Organism: Homo sapiens
Source: Harmonizome dataset ClinVar Gene-Phenotype Associations 2025
Set type: phenotype
Association: gene-phenotype associations by crowd-sourced curation
Measurement: genetic association by literature curation

Genes (7):
- ARTN (artemin)
- BCL10 (BCL10 immune signaling adaptor)
- CASP10 (caspase 10)
- PMS2 (PMS1 homolog 2, mismatch repair system component)
- PTPN11 (protein tyrosine phosphatase non-receptor type 11)
- TP53 (tumor protein p53)
- ZNF395 (zinc finger protein 395)

Gene list: Lymphoma
A malignant (clonal) proliferation of B- lymphocytes or T- lymphocytes which involves the lymph nodes, bone marrow and/or extranodal sites. This category includes Non-Hodgkin lymphomas and Hodgkin lymphomas.. A cancer that affects lymphocytes that reside in the lymphatic system and in blood-forming organs.|A general term for various neoplastic diseases of the lymphoid tissue.|Any of a group of malignant tumors of lymphoid tissue that differ from HODGKIN DISEASE, being more heterogeneous with respect to malignant cell lineage, clinical course, prognosis, and therapy. The only common feature among these tumors is the absence of giant REED-STERNBERG CELLS, a characteristic of Hodgkin's disease. (Experimental Factor Ontology, EFO_0000574)
Link: http://www.omim.org/entry/251260
